Organism: Homo sapiens
Source: Harmonizome dataset GO Biological Process Annotations 2023
Set type: biological process
Association: gene-biological process associations from curated gene annotations
Measurement: association by literature curation

Genes (58):
- UBA5 (ubiquitin like modifier activating enzyme 5)
- IKZF1 (IKAROS family zinc finger 1)
- IFI16 (interferon gamma inducible protein 16)
- RPS19 (ribosomal protein S19)
- CEBPA (CCAAT enhancer binding protein alpha)
- RASGRP4 (RAS guanyl releasing protein 4)
- PRKX (protein kinase cAMP-dependent X-linked catalytic subunit)
- PRDX3 (peroxiredoxin 3)
- INHA (inhibin subunit alpha)
- AHSP (alpha hemoglobin stabilizing protein)
- HCLS1 (hematopoietic cell-specific Lyn substrate 1)
- CSF2 (colony stimulating factor 2)
- MAF (MAF bZIP transcription factor)
- SLC25A5 (solute carrier family 25 member 5)
- SLC25A38 (solute carrier family 25 member 38)
- ZFPM1 (zinc finger protein, FOG family member 1)
- ACIN1 (apoptotic chromatin condensation inducer 1)
- RACGAP1 (Rac GTPase activating protein 1)
- THPO (thrombopoietin)
- CFLAR (CASP8 and FADD like apoptosis regulator)
- SLC1A5 (solute carrier family 1 member 5)
- KAT8 (lysine acetyltransferase 8)
- SPI1 (Spi-1 proto-oncogene)
- NCOA6 (nuclear receptor coactivator 6)
- KLF1 (KLF transcription factor 1)
- IL11 (interleukin 11)
- CASP3 (caspase 3)
- ZBTB16 (zinc finger and BTB domain containing 16)
- RPS14 (ribosomal protein S14)
- HSPA9 (heat shock protein family A (Hsp70) member 9)
- KIT (KIT proto-oncogene, receptor tyrosine kinase)
- KMT2E (lysine methyltransferase 2E (inactive))
- DYRK3 (dual specificity tyrosine phosphorylation regulated kinase 3)
- CDIN1 (CDAN1 interacting nuclease 1)
- TET2 (tet methylcytosine dioxygenase 2)
- UFL1 (UFM1 specific ligase 1)
- JAK2 (Janus kinase 2)
- TAL1 (TAL bHLH transcription factor 1, erythroid differentiation factor)
- PTPN2 (protein tyrosine phosphatase non-receptor type 2)
- CEBPE (CCAAT enhancer binding protein epsilon)
- MYB (MYB proto-oncogene, transcription factor)
- ATP5IF1 (ATP synthase inhibitory factor subunit 1)
- HIPK2 (homeodomain interacting protein kinase 2)
- TIRAP (TIR domain containing adaptor protein)
- ALAS2 (5'-aminolevulinate synthase 2)
- KAT6A (lysine acetyltransferase 6A)
- CEBPB (CCAAT enhancer binding protein beta)
- CDKN2B (cyclin dependent kinase inhibitor 2B)
- LYN (LYN proto-oncogene, Src family tyrosine kinase)
- MPIG6B (megakaryocyte and platelet inhibitory receptor G6b)
- GATA1 (GATA binding protein 1)
- EVI2B (ecotropic viral integration site 2B)
- MFHAS1 (multifunctional ROCO family signaling regulator 1)
- FLVCR1 (FLVCR choline and heme transporter 1)
- SNRK (SNF related kinase)
- INHBA (inhibin subunit beta A)
- EPO (erythropoietin)
- RUNX1 (RUNX family transcription factor 1)

Set: myeloid cell differentiation
The process in which a relatively unspecialized myeloid precursor cell acquires the specialized features of any cell of the myeloid leukocyte, megakaryocyte, thrombocyte, or erythrocyte lineages. (Gene Ontology, GO_0030099)
Link: http://amigo.geneontology.org/amigo/term/GO_0030099
